GO term: 2-phenylethylamine receptor activity
Species: Canis lupus familiaris
Database: Gene Ontology annotations
Description: Combining with the biogenic amine 2-phenylethylamine to initiate a change in cell activity.
Identifier: GO:1990080
Synonyms: beta-phenylethylamine receptor activity
Parent terms: is a G protein-coupled amine receptor activity
Aspect: molecular function
Evidence codes: IBA biological aspect of ancestor; IEA electronic annotation

Genes annotated directly (2):
- LOC119878376 (trace amine-associated receptor 4): enables, IBA; IEA
- A0A8I3MY88: enables, IBA; IEA
